Organism: Caenorhabditis elegans
Source: WormEnrichr library GO Biological Process GeneRIF
Set type: genes linked to the term through PubMed papers that mention both

Genes (38):
- ceh-28 (Homeobox protein ceh-28)
- cmk-1 (Calcium/calmodulin-dependent protein kinase type 1)
- crim-1 (Cysteine-rich motor neuron 1 protein;Cysteine-rich motor neuron 1 protein-like)
- csr-1 (Piwi domain-containing protein)
- daf-12 (Nuclear hormone receptor HR3;Nuclear hormone receptor family member daf-12)
- daf-16 (Forkhead box protein O)
- daf-2 (Insulin-like receptor subunit beta;Protein kinase domain-containing protein;receptor protein-tyrosine kinase)
- daf-28 (uncharacterized protein)
- daf-3 (Smad protein daf-3)
- daf-4 (Cell surface receptor daf-4;Serine/threonine-protein kinase receptor;receptor protein serine/threonine kinase)
- daf-5 (Ski protein homolog)
- daf-7 (Dauer larva development regulatory growth factor daf-7)
- daf-9 (3-ketosteroid oxygenase;Cytochrome P450)
- dbl-1 (Protein dbl-1)
- din-1 (Daf-12-interacting protein 1)
- dop-2 (Dopamine receptor 2)
- dop-3 (Dopamine receptor 3)
- exp-1 (Gamma-aminobutyric acid receptor exp-1)
- fsn-1 (F-box/SPRY domain-containing protein 1)
- hpl-2 (Chromobox protein homolog hpl-2)
- lin-12 (lin-12/Notch intracellular domain)
- lon-2 (LONg)
- mab-31 (Male abnormal protein mab-31)
- mut-16 (MUTator)
- nhr-69 (Nuclear hormone receptor family member nhr-69)
- par-4 (Serine/threonine-protein kinase par-4)
- ric-4 (Synaptosomal-associated protein)
- scd-2 (ALK tyrosine kinase receptor homolog scd-2)
- sma-10 (Leucine-rich repeats and immunoglobulin-like domains protein sma-10)
- sma-2 (Dwarfin sma-2;MH2 domain-containing protein)
- sma-3 (Dwarfin sma-3)
- sma-4 (Dwarfin sma-4;MH2 domain-containing protein)
- sma-6 (Serine/threonine-protein kinase receptor sma-6)
- sma-9 (Transcription factor sma-9)
- unc-129 (BMP-like protein unc-129)
- unc-40 (Netrin receptor unc-40)
- unc-5 (Netrin receptor unc-5)
- unc-64 (Syntaxin-1A homolog)

Gene list: transforming growth factor beta receptor signaling pathway (GO:0007179)
